ZNF90P3
Homo sapiens, miEAA, NPInter precursor

microRNAs (2):
- hsa-mir-148a
- hsa-mir-148b
